Organism: Homo sapiens
Source: miEAA, NPInter mature

microRNAs (37):
hsa-miR-1207-3p, hsa-miR-1251-5p, hsa-miR-130a-3p, hsa-miR-181a-3p, hsa-miR-181b-5p, hsa-miR-181c-3p, hsa-miR-181d-5p, hsa-miR-186-3p, hsa-miR-19a-3p, hsa-miR-19b-1-5p, hsa-miR-23a-3p, hsa-miR-23b-3p, hsa-miR-23c, hsa-miR-24-2-5p, hsa-miR-28-3p, hsa-miR-3136-5p, hsa-miR-3151-5p, hsa-miR-323a-3p, hsa-miR-331-3p, hsa-miR-346, hsa-miR-34b-3p, hsa-miR-365a-3p, hsa-miR-365b-3p, hsa-miR-378a-3p, hsa-miR-378b,
hsa-miR-378c, hsa-miR-422a, hsa-miR-4253, hsa-miR-4262, hsa-miR-4274, hsa-miR-548a-3p, hsa-miR-548e-3p, hsa-miR-548f-3p, hsa-miR-548g-3p, hsa-miR-548x-3p, hsa-miR-578, hsa-miR-892b

microRNA set: PIK3R3
